Pathway: BIOCARTA_IL1R_PATHWAY
Species: Homo sapiens
Database: MSigDB C2, Enrichment Map gene sets

Genes (28):
CHUK, IFNA1, IFNB1, IKBKB, IL1A, IL1B, IL1R1, IL1RN, IL6, IRAK1, IRAK2, IRAK3, JUN, MAP2K3, MAP2K6, MAP3K1, MAP3K14, MAP3K7, MAPK14, MAPK8, MYD88, NFKB1, NFKBIA, RELA, TAB1,
TGFB1, TNF, TRAF6
